hsa-miR-4474-5p
Homo sapiens, Harmonizome dataset TargetScan Predicted Conserved microRNA Targets

Link: http://www.targetscan.org/cgi-bin/targetscan/vert_70/targetscan.cgi?mirg=hsa-miR-4474-5p
Set type: microRNA
Association: target gene-microRNA associations predicted using conserved miRNA seed sequences
Measurement: association by computational motif search

Genes (109):
SCAF11, QSOX2, ZBTB44, LYVE1, PLEKHB1, SLAIN1, SMG5, ZEB2, ABRAXAS2, KPNA1, IST1, UBE2D3, UBE2D2, TXNDC5, EREG, ZFHX3, RNF180, OLFM3, BPNT2, MRTFB, THPO, GRK2, TRPC4AP, STARD7, ANXA6,
NLK, MEGF11, CAPN15, SIKE1, LYN, STAT5B, KIF1B, PHLPP1, ITGB8, BCL2L1, NR2C2, NUFIP2, CHRDL1, PCNX1, USP1, KCNJ12, SRGAP1, ZNF740, ATP6V1A, MBD5, SMARCE1, TNRC6A, ZC3H10, VGLL3, TRIQK,
CASK, KLHL18, TNRC6B, GLCCI1, KPNA3, CYFIP1, SPTSSA, SNX14, THAP11, ZDBF2, ZNF423, CFAP210, PLEC, SHC3, TMEM253, FAM8A1, PELI2, SEC62, ASH1L, NR3C2, TACC1, TBC1D12, KSR2, PLEKHA2, NCKAP1,
CDC42, CBX7, NEK6, ARL8A, PRIMA1, FCGR2B, ARHGAP26, NOTCH2NLA, FBXO22, BAG4, GTF3C4, DMWD, CNBP, CREBZF, FOXJ1, ZFX, PRICKLE2, SC5D, SNX6, CFAP44, KDM6A, TMCC1, RAB18, CRKL, ETV6,
TRAPPC10, OTP, THEM4, PCDH17, RLIM, PHC3, GPR26, XIAP, RUNX1T1
